small geniculate ganglion
Mus musculus (genes given as human orthologs), Harmonizome dataset MPO Gene-Phenotype Associations

reduced size of the geniculate ganglion or decreased size of sensory neuron cell bodies associated with the facial nerve (Mammalian Phenotype Ontology, MP_0001083)

Link: http://www.informatics.jax.org/searches/Phat.cgi?id=MP:0001083
Set type: phenotype
Association: gene-phenotype associations from phenotyping studies of knockout mice
Measurement: association by various assays depending on phenotype

Genes (9):
HOXB2, POU4F1, NTF4, NTRK2, NTF3, BDNF, HOXA1, CHRD, PHOX2A
